Relations of Homo sapiens MFSD1 in curated interaction databases, through Pathway Commons

MFSD1 interacts with APEX1 (BioGRID) [PMID 28986522]; CACNG1 (BioGRID) [PMID 33961781]; DDX39A (BioGRID) [PMID 32393512]; EZH2 (BioGRID) [PMID 36517590]; HNF4A (BIND) [PMID 14988562]; NXF1 (BioGRID) [PMID 22658674]; ONECUT1 (BIND) [PMID 14988562]; RAB10 (IntAct) [PMID 17353931]; TP53 (BioGRID) [PMID 32807901]; TSPAN31 (BioGRID) [PMID 33961781].